MP:0003945 abnormal lymphocyte physiology
Mus musculus, Enrichr library MGI Mammalian Phenotype 2017

Set type: genes associated with a phenotype

Genes (41):
- Abcb1b (ATP-binding cassette, sub-family B member 1B)
- Akap13 (A kinase anchor protein 13)
- Arhgef1 (Rho guanine nucleotide exchange factor 1)
- Arrb2 (arrestin, beta 2)
- Bcl2 (B cell leukemia/lymphoma 2)
- Bcl2l11 (BCL2 like 11)
- Ciita (class II transactivator)
- Cnpy3 (canopy FGF signaling regulator 3)
- Dtx1 (deltex 1, E3 ubiquitin ligase)
- Elf4 (E74 like ETS transcription factor 4)
- Erap1 (endoplasmic reticulum aminopeptidase 1)
- Foxp3 (forkhead box P3)
- Gpr132 (G protein-coupled receptor 132)
- HLA-DQB1
- Il12b (interleukin 12b)
- Il12rb1 (interleukin 12 receptor, beta 1)
- Il12rb2 (interleukin 12 receptor, beta 2)
- Il1b (interleukin 1 beta)
- Il2 (interleukin 2)
- Il21r (interleukin 21 receptor)
- Irf1 (interferon regulatory factor 1)
- Itga4 (integrin alpha 4)
- Itgal (integrin alpha L)
- Itgb7 (integrin beta 7)
- Jak3 (Janus kinase 3)
- Mmp3 (matrix metallopeptidase 3)
- Nfatc1 (nuclear factor of activated T cells, cytoplasmic, calcineurin dependent 1)
- Nfatc2 (nuclear factor of activated T cells, cytoplasmic, calcineurin dependent 2)
- Nfkb1 (nuclear factor of kappa light polypeptide gene enhancer in B cells 1, p105)
- Rag2 (recombination activating gene 2)
- Rassf5 (Ras association (RalGDS/AF-6) domain family member 5)
- Rela (Rela proto-oncogene, NFKB subunit)
- S1pr1 (sphingosine-1-phosphate receptor 1)
- Socs1 (suppressor of cytokine signaling 1)
- Stat4 (signal transducer and activator of transcription 4)
- Stx11 (syntaxin 11)
- Tap1 (transporter 1, ATP-binding cassette, sub-family B (MDR/TAP))
- Tapbp (TAP binding protein)
- Tnfrsf13c (tumor necrosis factor receptor superfamily, member 13c)
- Ubd (ubiquitin D)
- Xpa (xeroderma pigmentosum, complementation group A)
